O-phosphoseryl-tRNA(Sec) selenium transferase activity
Drosophila melanogaster, Gene Ontology annotations

Catalysis of the reaction: O-phospho-L-seryl-tRNA(Sec) + selenophosphate + H2O = L-selenocysteinyl-tRNA(Sec) + 2 phosphate.

Identifier: GO:0098621
Synonyms: O-phospho-L-seryl-tRNA(Sec):L-selenocysteinyl-tRNA synthase; O-phosphoseryl-tRNA:selenocysteinyl-tRNA synthase; phosphoseryl-selenocysteinyl-tRNA selenium transferase activity; SepSecS
Parent terms: is a selenotransferase activity; is a catalytic activity, acting on a tRNA
Aspect: molecular function
Evidence codes: IEA electronic annotation

Genes annotated directly (1):
- SecS (Sec synthetase): enables, IEA
